# BATF (basic leucine zipper ATF-like transcription factor)

Organism: Homo sapiens
Source: TFLink, small-scale evidence

Targets (1):
- CD2 (CD2 molecule): inferred by curator [TRRUST]; PMID 29087512, 22592317
